GO0004012 phospholipid translocating atpase activity
Mus musculus, miEAA, miRWalk GO mature

microRNAs (10):
mmu-miR-30e-5p, mmu-miR-297a-5p, mmu-miR-223-3p, mmu-miR-758-3p, mmu-miR-425-5p, mmu-miR-7b-5p, mmu-miR-19b-3p, mmu-miR-15a-5p, mmu-miR-9-5p, mmu-miR-181a-5p
